INTS12 (Homo sapiens): relations recorded in curated interaction databases

INTS12 interacts with ALDH3A2 (IntAct/BioGRID) [PMID 26186194, 28514442, 33961781]; APLNR (IntAct/BioGRID) [PMID 28514442, 33961781]; APP (BioGRID) [PMID 21832049]; AR (BioGRID) [PMID 33640491]; ARL13A (IntAct/BioGRID) [PMID 28514442, 33961781]; ATF1 (BioGRID) [PMID 29884807]; AVPR2 (BioGRID) [PMID 33961781]; B3GNT8 (BioGRID) [PMID 33961781]; BSG (BioGRID) [PMID 26186194]; C9orf78 (BioGRID) [PMID 35241646]; CALU (IntAct/BioGRID) [PMID 30021884]; COMTD1 (BioGRID) [PMID 33961781]; CSNK2A1 (BioGRID) [PMID 35271311]; CTAG2 (BioGRID) [PMID 33961781]; CTNNA3 (BioGRID) [PMID 33961781]; CXCR4 (BioGRID) [PMID 33961781]; DDA1 (BioGRID) [PMID 37689310]; DHX15 (DIP) [PMID 18562274]; DKKL1 (IntAct/BioGRID) [PMID 28514442]; EDNRB (IntAct/BioGRID) [PMID 28514442, 33961781]; EFNA4 (BioGRID) [PMID 33961781]; ELOA (BioGRID) [PMID 33298525]; ERCC3 (DIP) [PMID 18562274]; ESR1 (IntAct/BioGRID) [PMID 31527615]; ESR2 (BioGRID) [PMID 29509190].
INTS12 interacts with F2RL1 (IntAct/BioGRID) [PMID 28514442, 33961781]; FAM9A (IntAct/BioGRID) [PMID 32296183]; FOXJ2 (IntAct/BioGRID) [PMID 25609649]; FUS (BioGRID) [PMID 29884807]; FZD10 (IntAct/BioGRID) [PMID 28514442]; G3BP1 (BioGRID) [PMID 35271311]; GATAD2A (BioGRID) [PMID 33961781]; GPR17 (BioGRID) [PMID 33961781]; GPR182 (BioGRID) [PMID 33961781]; GSDMD (BioGRID) [PMID 35831314]; GTF2B (DIP) [PMID 18562274]; GTF2F2 (DIP) [PMID 18562274]; GTF2H1 (DIP) [PMID 18562274]; GTF2IRD1 (IntAct/BioGRID) [PMID 26275350]; H3-3A (BioGRID) [PMID 36089195]; H3-3B (BioGRID) [PMID 36089195]; H3C1 (BioGRID) [PMID 36089195]; H3C10 (BioGRID) [PMID 36089195]; H3C11 (BioGRID) [PMID 36089195]; H3C12 (BioGRID) [PMID 36089195]; H3C2 (BioGRID) [PMID 36089195]; H3C3 (BioGRID) [PMID 36089195]; H3C4 (BioGRID) [PMID 36089195]; H3C6 (BioGRID) [PMID 36089195]; H3C7 (BioGRID) [PMID 36089195].
INTS12 interacts with H3C8 (BioGRID) [PMID 36089195]; H4C1 (BioGRID) [PMID 30804502]; H4C11 (BioGRID) [PMID 30804502]; H4C12 (BioGRID) [PMID 30804502]; H4C13 (BioGRID) [PMID 30804502]; H4C14 (BioGRID) [PMID 30804502]; H4C15 (BioGRID) [PMID 30804502]; H4C16 (BioGRID) [PMID 30804502]; H4C2 (BioGRID) [PMID 30804502]; H4C3 (BioGRID) [PMID 30804502]; H4C4 (BioGRID) [PMID 30804502]; H4C5 (BioGRID) [PMID 30804502]; H4C6 (BioGRID) [PMID 30804502]; H4C8 (BioGRID) [PMID 30804502]; H4C9 (BioGRID) [PMID 30804502]; HAPSTR1 (IntAct/BioGRID) [PMID 32296183]; IL13RA2 (IntAct/BioGRID) [PMID 28514442, 33961781]; ILVBL (IntAct/BioGRID) [PMID 28514442, 33961781]; INTS1 (IntAct/DIP/BioGRID) [PMID 18562274, 20133760, 26344197, 28514442, 33961781]; INTS10 (DIP/BioGRID) [PMID 16239144, 18562274]; INTS14 (IntAct/BioGRID) [PMID 26496610]; INTS2 (DIP/BioGRID) [PMID 18562274, 35831314]; INTS3 (BioGRID) [PMID 20133760]; INTS5 (BioGRID) [PMID 20133760]; INTS6 (DIP/BioGRID) [PMID 18562274, 20133760, 34004147].
INTS12 interacts with JTB (BioGRID) [PMID 33961781]; JUNB (BioGRID) [PMID 33961781]; KDELR3 (IntAct/BioGRID) [PMID 28514442]; KIR2DS2 (IntAct/BioGRID) [PMID 26186194, 28514442]; KLF16 (IntAct/BioGRID) [PMID 35140242]; KRTCAP2 (BioGRID) [PMID 33961781]; LIN7C (BioGRID) [PMID 33961781]; MAS1 (IntAct/BioGRID) [PMID 28514442]; MED17 (DIP) [PMID 18562274]; MED27 (DIP) [PMID 18562274]; METTL14 (BioGRID) [PMID 36597993]; MGARP (BioGRID) [PMID 33961781]; MLNR (BioGRID) [PMID 33961781]; NAT14 (BioGRID) [PMID 33961781]; NELFA (IntAct/DIP/BioGRID) [PMID 18562274, 26496610]; NELFB (DIP) [PMID 18562274]; NELFCD (DIP) [PMID 18562274]; NELFE (DIP) [PMID 18562274]; OCIAD1 (BioGRID) [PMID 33961781]; P2RY2 (BioGRID) [PMID 33961781]; PDCD4 (BioGRID) [PMID 29395067]; PLEKHA4 (BioGRID) [PMID 31091453]; PLPP6 (BioGRID) [PMID 33961781]; POLR2A (DIP) [PMID 18562274]; POLR2B (DIP/BioGRID) [PMID 18562274, 35271311].
INTS12 interacts with POLR2C (IntAct/DIP/BioGRID) [PMID 18562274]; POLR2E (DIP/BioGRID) [PMID 18562274, 35271311]; POLR2F (BioGRID) [PMID 35271311]; POLR2H (DIP) [PMID 18562274]; POLR2I (BioGRID) [PMID 35271311]; POLR2J (DIP/BioGRID) [PMID 18562274, 35271311]; POLR2K (BioGRID) [PMID 35271311]; PPP2CA (IntAct/BioGRID) [PMID 26496610, 28330616, 34004147, 35271311]; PPP2CB (IntAct/BioGRID) [PMID 26496610]; PPP2R1A (IntAct/BioGRID) [PMID 26496610, 28330616]; PRKN (BioGRID) [PMID 35256949]; PRMT5 (DIP) [PMID 18562274]; PTH1R (BioGRID) [PMID 33961781]; RECQL5 (DIP) [PMID 18562274]; RNF169 (IntAct) [PMID 21252943]; RNF31 (BioGRID) [PMID 33961781]; RRP1B (IntAct) [PMID 20926688]; SEM1 (BioGRID) [PMID 35271311]; SLAIN2 (BioGRID) [PMID 33961781]; SLAMF1 (BioGRID) [PMID 26186194]; SLC2A9 (BioGRID) [PMID 33961781]; SNW1 (IntAct) [PMID 20467437]; SP7 (IntAct/BioGRID) [PMID 35140242]; SSR2 (BioGRID) [PMID 33961781]; SSRP1 (BioGRID) [PMID 35271311].
INTS12 interacts with ST6GAL1 (IntAct/BioGRID) [PMID 28514442]; ST8SIA1 (IntAct/BioGRID) [PMID 26186194, 28514442]; SUPT5H (DIP/BioGRID) [PMID 18562274, 29395067, 35271311]; SUPT6H (DIP) [PMID 18562274]; TAS2R7 (IntAct/BioGRID) [PMID 26186194, 28514442, 33961781]; TCEA1 (DIP) [PMID 18562274]; TCN2 (BioGRID) [PMID 33961781]; TGOLN2 (BioGRID) [PMID 26186194]; TIPARP (BioGRID) [PMID 35439318]; TOP1 (BioGRID) [PMID 35271311]; TYW3 (BioGRID) [PMID 33961781]; USP37 (BioGRID) [PMID 26299517]; YWHAH (IntAct/BioGRID) [PMID 36931259]; YY1 (IntAct/BioGRID) [PMID 35140242]; ZBTB24 (BioGRID) [PMID 33961781]; ZNF174 (BioGRID) [PMID 33961781]; ZNF8 (BioGRID) [PMID 33961781]; ZRANB1 (BioGRID) [PMID 35944360].
INTS12 is in a complex with INTS1 (IntAct/CORUM) [PMID 14681455, 16239144, 32647223, 32697989, 33548203]; INTS10 (IntAct/CORUM) [PMID 14681455, 16239144, 32647223, 32697989, 33548203]; INTS11 (IntAct/CORUM) [PMID 14681455, 16239144, 32647223, 32697989, 33548203]; INTS13 (IntAct) [PMID 14681455, 32647223, 32697989, 33548203]; INTS14 (IntAct) [PMID 14681455, 32647223, 32697989, 33548203]; INTS2 (IntAct/CORUM) [PMID 14681455, 16239144, 32647223, 32697989, 33548203]; INTS3 (IntAct/CORUM) [PMID 14681455, 16239144, 32647223, 32697989, 33548203]; INTS4 (IntAct/CORUM) [PMID 14681455, 16239144, 32647223, 32697989, 33548203]; INTS5 (IntAct/CORUM) [PMID 14681455, 16239144, 32647223, 32697989, 33548203]; INTS6 (IntAct/CORUM) [PMID 14681455, 16239144, 32647223, 32697989, 33548203]; INTS7 (IntAct/CORUM) [PMID 14681455, 16239144, 32647223, 32697989, 33548203]; INTS8 (IntAct/CORUM) [PMID 14681455, 16239144, 32647223, 32697989, 33548203]; INTS9 (IntAct/CORUM) [PMID 14681455, 16239144, 32647223, 32697989, 33548203]; POLR2A (CORUM) [PMID 16239144]; POLR2B (CORUM) [PMID 16239144].